Organism: Mus musculus
Source: Gene Ontology annotations
Aspect: molecular function
Evidence codes: ISO sequence orthology

Genes annotated directly (1):
- Cyp3a13 (cytochrome P450, family 3, subfamily a, polypeptide 13): enables, ISO

GO term: quinine 3-monooxygenase activity
Catalysis of the reaction: H+ + NADPH + O2 + quinine = 3-hydroxyquinine + H2O + NADP+.
Identifier: GO:0050591
Synonyms: quinine 3-hydroxylase activity
Parent terms: is a oxidoreductase activity, acting on paired donors, with incorporation or reduction of molecular oxygen, reduced flavin or flavoprotein as one donor, and incorporation of one atom of oxygen
